microRNA set: Slc9a6
Species: Mus musculus
Database: miEAA, miRTarBase mature

microRNAs (3):
- mmu-miR-181a-5p
- mmu-miR-340-5p
- mmu-miR-7b-5p
